PMC8554124-DataSheet8.XLSX-TF Consortium all-HES1 HES1
Homo sapiens, Enrichr library Rummagene transcription factors

Study: PMC8554124
Set type: gene sets mined from supplementary tables of open-access papers
Resource: https://rummagene.com/

Genes (44):
- AR (androgen receptor)
- ATF2 (activating transcription factor 2)
- BCL6 (BCL6 transcription repressor)
- CTCF (CCCTC-binding factor)
- E2F1 (E2F transcription factor 1)
- E2F6 (E2F transcription factor 6)
- ELF1 (E74 like ETS transcription factor 1)
- ETS2 (ETS proto-oncogene 2, transcription factor)
- FLI1 (Fli-1 proto-oncogene, ETS transcription factor)
- FOXM1 (forkhead box M1)
- FOXO1 (forkhead box O1)
- FOXO3 (forkhead box O3)
- FOXP1 (forkhead box P1)
- HOXA1 (homeobox A1)
- HOXA4 (homeobox A4)
- HOXA6 (homeobox A6)
- HOXB13 (homeobox B13)
- HOXB7 (homeobox B7)
- HOXC6 (homeobox C6)
- HSF1 (heat shock transcription factor 1)
- LEF1 (lymphoid enhancer binding factor 1)
- MAZ (MYC associated zinc finger protein)
- MEF2A (myocyte enhancer factor 2A)
- MEIS1 (Meis homeobox 1)
- MYB (MYB proto-oncogene, transcription factor)
- MZF1 (myeloid zinc finger 1)
- POU3F2 (POU class 3 homeobox 2)
- REST (RE1 silencing transcription factor)
- SMAD4 (SMAD family member 4)
- SOX4 (SRY-box transcription factor 4)
- SP1 (Sp1 transcription factor)
- SP4 (Sp4 transcription factor)
- SRF (serum response factor)
- STAT1 (signal transducer and activator of transcription 1)
- STAT3 (signal transducer and activator of transcription 3)
- STAT4 (signal transducer and activator of transcription 4)
- STAT5A (signal transducer and activator of transcription 5A)
- STAT5B (signal transducer and activator of transcription 5B)
- TAL1 (TAL bHLH transcription factor 1, erythroid differentiation factor)
- TBP (TATA-box binding protein)
- TBX5 (T-box transcription factor 5)
- USF2 (upstream transcription factor 2, c-fos interacting)
- VDR (vitamin D receptor)
- YY1 (YY1 transcription factor)
